odorant binding
Macaca mulatta, Gene Ontology annotations

Binding to an odorant, any substance capable of stimulating the sense of smell.

Identifier: GO:0005549
Parent terms: is a binding
Aspect: molecular function
Evidence codes: IBA biological aspect of ancestor; IEA electronic annotation

Genes annotated directly (3):
- LOC720269: enables, IEA
- OR4E2 (olfactory receptor family 4 subfamily E member 2): enables, IEA
- OR5AN1 (olfactory receptor, family 5, subfamily AN, member 1): enables, IEA

Genes annotated directly: enables, IBA (11):
LOC719922, LOC721914, LOC719948, LOC708440, LOC106999319, LOC719970, OR12D2, OR12D3, LOC100430416, LOC710506, LOC719179
